AMIODARONE
Homo sapiens, Enrichr library DGIdb Drug Targets 2024

Set type: protein targets of a drug or compound
Resource: https://dgidb.org/

Genes (20):
- ABCB1 (ATP binding cassette subfamily B member 1)
- ADRA1A (adrenoceptor alpha 1A)
- ADRB1 (adrenoceptor beta 1)
- CYP1A2 (cytochrome P450 family 1 subfamily A member 2)
- CYP2C19 (cytochrome P450 family 2 subfamily C member 19)
- CYP2C9 (cytochrome P450 family 2 subfamily C member 9)
- CYP2D6 (cytochrome P450 family 2 subfamily D member 6 (gene/pseudogene))
- CYP2J2 (cytochrome P450 family 2 subfamily J member 2)
- CYP3A4 (cytochrome P450 family 3 subfamily A member 4)
- CYP3A5 (cytochrome P450 family 3 subfamily A member 5)
- GMNN (geminin DNA replication inhibitor)
- KCNE1 (potassium voltage-gated channel subfamily E regulatory subunit 1)
- KCNE2 (potassium voltage-gated channel subfamily E regulatory subunit 2)
- KCNH2 (potassium voltage-gated channel subfamily H member 2)
- MTOR (mechanistic target of rapamycin kinase)
- NOS1AP (nitric oxide synthase 1 adaptor protein)
- SCN5A (sodium voltage-gated channel alpha subunit 5)
- SFTPA1 (surfactant protein A1)
- SQLE (squalene epoxidase)
- TG (thyroglobulin)
